GO term: FAD-dependent H3K4me/H3K4me3 demethylase activity
Species: Sus scrofa
Database: Gene Ontology annotations
Description: Catalysis of the removal of a methyl group from a di- or a monomethyl-lysine residue at position 4 of the histone H3 protein. This is a flavin adenine dinucleotide (FAD)-dependent amine oxidation reaction.
Identifier: GO:0140682
Synonyms: histone H3-di/monomethyl-lysine-4 FAD-dependent demethylase activity
Parent terms: is a oxidoreductase activity, acting on paired donors, with incorporation or reduction of molecular oxygen; is a histone H3K4 demethylase activity
Aspect: molecular function
Evidence codes: IBA biological aspect of ancestor; IEA electronic annotation

Genes annotated directly (2):
- KDM1B (lysine demethylase 1B): enables, IEA
- KDM1A (lysine demethylase 1A): enables, IEA; IBA
